# extrinsic component of membrane

Organism: Xenopus tropicalis
Source: Gene Ontology annotations
Aspect: cellular component
Evidence codes: IBA biological aspect of ancestor

The component of a membrane consisting of gene products and protein complexes that are loosely bound to one of its surfaces, but not integrated into the hydrophobic region.

Genes annotated directly (1):
- arhgef25 (Rho guanine nucleotide exchange factor 25): is active in, IBA

Further genes annotated to more specific terms (92):
apc apc2 atg14 becn1 cdh1 cdh10 cdh11 cdh12 cdh13 cdh15 cdh16 cdh17 cdh18 cdh19 cdh2 cdh20 cdh22 cdh24 cdh26 cdh3 cdh4 cdh5 cdh6 cdh7 cdh8
cdh9 cdhr2 celsr3 coq3 coq4 coq5 coq6 coq7 ctnna1 ctnna2 ctnnb1 dact3 dchs1 doc2a emc2 fat1 fat3 gna11 gna13 gna14 gna15 gnai1 gnai2 gnai3 gnal
gnao1 gnaq gnas gnat1 gnat2 gnaz gnb1 gnb3 gnb4 gnb5 gng10 gng12 gng13 gng2 gng3 gng4 gng5 gng7 gngt1 gngt2 gngt2l gripap1 jup LOC100492690 LOC101733157
LOC116410963 picalm picalml pik3c3 pik3ca pik3cb pik3cg pik3r1 pik3r2 pik3r3 pik3r4 pik3r5 pik3r6 plekha4 poc1b rph3a snap91

Identifier: GO:0019898
Synonyms: extrinsic to membrane; peripheral membrane protein
Parent terms: is a cellular anatomical structure; part of membrane
Child terms with annotated genes: phosphatidylinositol 3-kinase complex (12); extrinsic component of plasma membrane (71); extrinsic component of organelle membrane (10)
